Compound: PD089706
Species: Homo sapiens
Database: Probes & Drugs

Targets (4):
- CHRNA3 (cholinergic receptor nicotinic alpha 3 subunit): cellular pActivity 7.58
- CHRNB4 (cholinergic receptor nicotinic beta 4 subunit): cellular pActivity 7.58
- SLC6A2 (solute carrier family 6 member 2): cellular pActivity 5.95
- SLC6A3 (solute carrier family 6 member 3): cellular pActivity 5.84
